Set: XL999
Species: Homo sapiens
Database: Enrichr library DGIdb Drug Targets 2024
Set type: protein targets of a drug or compound
Resource: https://dgidb.org/

Genes (9):
FLT1, KDR, FGFR2, KIT, PDGFRB, SRC, FLT4, AXL, FLT3
